# Methemoglobinemia

Organism: Homo sapiens
Source: Human Phenotype Ontology gene annotations

Abnormally increased levels of methemoglobin in the blood. In this form of hemoglobin, there is an oxidized ferric iron (Fe +3) rather than the reduced ferrous form (Fe 2+) that is normally found in hemoglobin. Methemoglobin has a reduced affinity for oxygen, resulting in a reduced ability to release oxygen to tissues.

Genes with this phenotype in their diseases (6):
- CYB5A (cytochrome b5 type A): Autosomal recessive methemoglobinemia (ORPHA:621, very frequent); methemoglobinemia type 4 (OMIM:250790, 1/1)
- CYB5R3 (cytochrome b5 reductase 3): methemoglobinemia due to deficiency of methemoglobin reductase (OMIM:250800, 1/1); Autosomal recessive methemoglobinemia (ORPHA:621, very frequent)
- HBA1 (hemoglobin subunit alpha 1): methemoglobinemia, alpha type (OMIM:617973)
- HBB (hemoglobin subunit beta): hemoglobin M disease (OMIM:617971)
- HBG2 (hemoglobin subunit gamma 2): cyanosis, transient neonatal (OMIM:613977, 2/2)
- HGD (homogentisate 1,2-dioxygenase): Alkaptonuria (ORPHA:56, occasional)

Identifier: HP:0012119
Parent terms: is a Abnormal hemoglobin
